Organism: Homo sapiens
Source: GenCC gene-disease validity submissions

Genes (1):
- FAM111A (FAM111 trypsin like peptidase A): strong (autosomal dominant, Labcorp Genetics (formerly Invitae)) PMID:23684011 PMID:31910817; supportive (autosomal dominant, Orphanet) PMID:23684011

Disease: osteocraniostenosis
Identifier: MONDO:0011215
